Ullrich congenital muscular dystrophy 1C
Xenopus laevis, Alliance of Genome Resources disease annotations

An Ullrich congenital muscular dystrophy characterized by generalized muscle weakness and striking hypermobility of distal joints in conjunction with variable contractures of more proximal joints and normal intelligence that has material basis in homozygous or heterozygous mutation in the COL6A3 gene on chromosome 2q37.

Identifier: DOID:0060943
Synonyms: UCMD1C
Parent terms: is a Ullrich congenital muscular dystrophy
Evidence codes: IEA electronic annotation

Associated genes (2):
- col6a3.L (collagen type VI alpha 3 chain L homeolog): implicated via orthology, IEA based on COL6A3 (Hsa)
- col6a3.S (collagen type VI alpha 3 chain S homeolog): implicated via orthology, IEA based on COL6A3 (Hsa)
